male meiotic nuclear division
Danio rerio, ZFIN single-gene phenotypes, by affected structure or process

A cell cycle process by which the cell nucleus divides as part of a meiotic cell cycle in the male germline.

Identifier: GO:0007140
Parent terms: is a meiotic nuclear division; part of male gamete generation
Child terms with annotated genes: male meiosis I (4)
Aspect: biological process

Genes whose perturbation gives this phenotype (2):
- bmpr1bb (bone morphogenetic protein receptor type 1Bb): (arrested) bmpr1bb<sw40/sw40> ZDB-PUB-110727-1
- brca2 (BRCA2 DNA repair associated): (arrested) brca2<hg5/hg5> ZDB-PUB-101027-46

Further genes annotated to more specific terms (4):
- mlh1 (mutL homolog 1, colon cancer, nonpolyposis type 2 (E. coli))
- sycp1 (synaptonemal complex protein 1)
- imo
- sycp2 (synaptonemal complex protein 2)
